# developmental and epileptic encephalopathy 14

Organism: Rattus norvegicus
Source: Rat Genome Database disease ontology annotations
Evidence codes: ISO sequence orthology; ISS sequence or structural similarity

A developmental and epileptic encephalopathy characterized by refractory focal seizures developing by 6 months of age and arrest of psychomotor development that has material basis in heterozygous mutation in the KCNT1 gene on chromosome 9q34.

Genes annotated directly (30):
- Tmem141 (transmembrane protein 141): ISO from ClinVar PMID:19264732
- Mamdc4 (MAM domain containing 4): ISO from ClinVar PMID:19264732
- C8g (complement C8 gamma chain): ISO from ClinVar PMID:19264732
- Celf2 (CUGBP, Elav-like family member 2): ISO from ClinVar PMID:25741868
- Snapc4 (small nuclear RNA activating complex, polypeptide 4): ISO from ClinVar PMID:16025100
- Fut7 (fucosyltransferase 7): ISO from ClinVar PMID:19264732
- Lcn12 (lipocalin 12): ISO from ClinVar PMID:19264732
- Sapcd2 (suppressor APC domain containing 2): ISO from ClinVar PMID:19264732
- Tmem250 (transmembrane protein 250): ISO from ClinVar PMID:16025100
- Lcn6 (lipocalin 6): ISO from ClinVar PMID:19264732
- Agpat2 (1-acylglycerol-3-phosphate O-acyltransferase 2): ISO from ClinVar PMID:19264732
- Tor4a (torsin family 4, member A): ISO from ClinVar PMID:19264732
- Kcnt1 (potassium sodium-activated channel subfamily T member 1): ISO from OMIM; ISO from ClinVar PMID:16199547; ISS from MouseDO
- Ptgds (prostaglandin D2 synthase): ISO from ClinVar PMID:19264732
- Dpp7 (dipeptidylpeptidase 7): ISO from ClinVar PMID:19264732
- Ccdc183 (coiled-coil domain containing 183): ISO from ClinVar PMID:19264732
- Edf1 (endothelial differentiation-related factor 1): ISO from ClinVar PMID:19264732
- Rabl6 (RAB, member RAS oncogene family-like 6): ISO from ClinVar PMID:19264732
- Lcn8 (lipocalin 8): ISO from ClinVar PMID:19264732
- Lcn10 (lipocalin 10): ISO from ClinVar PMID:19264732
- Traf2 (Tnf receptor-associated factor 2): ISO from ClinVar PMID:19264732
- Fbxw5 (F-box and WD repeat domain containing 5): ISO from ClinVar PMID:19264732
- Mir126b (microRNA 126b): ISO from ClinVar PMID:19264732
- Paxx (PAXX, non-homologous end joining factor): ISO from ClinVar PMID:19264732
- Grin1 (glutamate ionotropic receptor NMDA type subunit 1): ISO from ClinVar PMID:19264732
- Npdc1 (neural proliferation, differentiation and control, 1): ISO from ClinVar PMID:19264732
- Man1b1 (mannosidase, alpha, class 1B, member 1): ISO from ClinVar PMID:19264732
- Egfl7 (EGF-like-domain, multiple 7): ISO from ClinVar PMID:19264732
- Phpt1 (phosphohistidine phosphatase 1): ISO from ClinVar PMID:19264732
- Abca2 (ATP binding cassette subfamily A member 2): ISO from ClinVar PMID:19264732

Identifier: DOID:0080439
Synonyms: DEE14; early infantile epileptic encephalopathy 14; EIEE14; malignant migrating partial seizures of infancy; MMPSI
Parent terms: is a early infantile epileptic encephalopathy; is a autosomal dominant disease; is a developmental and epileptic encephalopathy
